Organism: Homo sapiens
Source: miEAA, miRTarBase mature

microRNAs (7):
hsa-miR-1237-3p, hsa-miR-6868-3p, hsa-miR-95-5p, hsa-miR-4446-5p, hsa-miR-1248, hsa-miR-3121-3p, hsa-miR-3163

microRNA set: FOXB1
